Organism: Homo sapiens
Source: miEAA, GO Annotations indirect mature

microRNAs (81):
hsa-miR-1182 hsa-miR-124-3p hsa-miR-1245a hsa-miR-1304-3p hsa-miR-130a-5p hsa-miR-150-5p hsa-miR-186-5p hsa-miR-1976 hsa-miR-22-3p hsa-miR-23a-3p hsa-miR-23b-3p hsa-miR-23c hsa-miR-2681-5p hsa-miR-26b-5p hsa-miR-3120-3p hsa-miR-3185 hsa-miR-3199 hsa-miR-335-5p hsa-miR-3611 hsa-miR-365a-5p hsa-miR-365b-5p hsa-miR-3663-5p hsa-miR-3674 hsa-miR-3714 hsa-miR-378a-5p
hsa-miR-381-3p hsa-miR-3910 hsa-miR-3929 hsa-miR-4279 hsa-miR-4423-5p hsa-miR-4438 hsa-miR-4477b hsa-miR-4478 hsa-miR-4524a-3p hsa-miR-4524b-3p hsa-miR-4722-3p hsa-miR-4732-5p hsa-miR-4755-3p hsa-miR-4781-3p hsa-miR-501-5p hsa-miR-506-3p hsa-miR-548ac hsa-miR-548ae-3p hsa-miR-548ah-3p hsa-miR-548aj-3p hsa-miR-548am-3p hsa-miR-548aq-3p hsa-miR-548bb-3p hsa-miR-548d-3p hsa-miR-548h-3p
hsa-miR-548j-3p hsa-miR-548x-3p hsa-miR-548z hsa-miR-5582-3p hsa-miR-562 hsa-miR-5697 hsa-miR-5702 hsa-miR-6131 hsa-miR-627-5p hsa-miR-640 hsa-miR-6501-5p hsa-miR-6513-3p hsa-miR-6727-3p hsa-miR-6747-3p hsa-miR-6778-3p hsa-miR-6790-3p hsa-miR-6814-5p hsa-miR-6821-3p hsa-miR-6832-5p hsa-miR-6843-3p hsa-miR-6848-3p hsa-miR-7151-3p hsa-miR-7153-3p hsa-miR-744-3p hsa-miR-7856-5p
hsa-miR-8052 hsa-miR-8079 hsa-miR-8081 hsa-miR-92a-3p hsa-miR-937-5p hsa-miR-95-5p

microRNA set: lipopeptide binding (GO:0071723)
